Organism: Homo sapiens
Source: GenCC gene-disease validity submissions

Genes (1):
- PDZD8 (PDZ domain containing 8): limited (autosomal recessive, Ambry Genetics); strong (autosomal recessive, PanelApp Australia) PMID:35227461

Disease: intellectual developmental disorder with autism and dysmorphic facies
Identifier: MONDO:0859281
